MP:0008964 decreased carbon dioxide production
Mus musculus, Enrichr library MGI Mammalian Phenotype 2017

Set type: genes associated with a phenotype

Genes (11):
Fto Lepr Oma1 Cspg4 Bscl2 Gcgr Pitrm1 Ncoa3 Ceacam1 Sirt3 Foxo1
